Organism: Mus musculus
Source: miEAA, miRWalk Organs mature

microRNAs (2):
- mmu-miR-125b-5p
- mmu-miR-122-5p

microRNA set: Spleen
